Set: 11786402-Table3
Species: Homo sapiens
Database: Enrichr library GeneSigDB
Study: PMID:11786402
Set type: gene signatures transcribed from tables of published papers
Resource: https://pubmed.ncbi.nlm.nih.gov/22110038/

Genes (9):
AXL CA3 COL1A1 COL1A2 COL3A1 CYBA MGP MYL6 SERPINB6A
